# SREBF2 (sterol regulatory element binding transcription factor 2) (part 5 of 8)

Organism: Homo sapiens
Source: GTRD 20.06
Method: at least one ChIP-seq meta-cluster of the factor in the promoter, -1000 to +100 bp from the transcription start site

Bound genes, continued:
GATM, GBA1, GBA1LP, GBA2, GBE1, GBF1, GBP1, GBP1P1, GBP2, GBP5, GBX1, GBX2, GBX2-AS1, GCA, GCAT, GCATP1, GCAWKR, GCC1, GCC2, GCC2-AS1, GCDH, GCFC2, GCGR, GCH1, GCHFR,
GCK, GCLC, GCLM, GCN1, GCNA, GCNT1, GCNT2, GCNT2P1, GCOM1, GCSAM, GCSAML, GCSH, GCSHP2, GCSHP5, GDA, GDAP1, GDAP1L1, GDAP2, GDE1, GDF1, GDF10, GDF11, GDF15, GDF5, GDF6,
GDF7, GDF9, GDI1, GDI2, GDNF, GDPD4, GDPD5, GDPGP1, GEM, GEMIN4, GEMIN5, GEMIN6, GEMIN7, GEMIN8, GEN1, GET1, GET3, GET4, GFAP, GFER, GFI1, GFI1B, GFM1, GFM2, GFOD1,
GFOD3P, GFPT1, GFRA1, GFRA2, GFRA3, GFUS, GFY, GGA1, GGA2, GGA3, GGACT, GGCT, GGCX, GGH, GGN, GGNBP2, GGPS1, GGT1, GGT5, GGT7, GGTA1, GHDC, GHET1, GHITM, GHR,
GHSR, GID4, GID8, GIGYF1, GIGYF2, GIMAP3P, GIMAP4, GIMAP5, GIMAP7, GIMAP8, GIN1, GINM1, GINS2, GINS3, GINS4, GIPC1, GIPC2, GIPC3, GIPR, GIT1, GIT2, GJA3, GJA4, GJB2, GJB3,
GJB6, GJC1, GJC2, GJD2, GJD2-DT, GJD4-AS1, GK, GK3, GK5, GKAP1, GLA, GLB1, GLB1L, GLB1L2, GLB1L3, GLCCI1, GLCE, GLDC, GLDN, GLE1, GLG1, GLI1, GLI2, GLI3, GLI4,
GLIPR1, GLIPR1L2, GLIPR2, GLIS1, GLIS2, GLIS3, GLMN, GLMP, GLO1, GLOD4, GLP1R, GLRA1, GLRB, GLRX, GLRX2, GLRX3, GLRX5, GLS, GLS2, GLT1D1, GLT8D1, GLT8D2, GLTC1, GLTP, GLUD1,
GLUD1P3, GLUD2, GLUL, GLYATL1-AS1, GLYCTK, GLYR1, GM2A, GMCL1, GMCL2, GMDS, GMDS-DT, GMEB1, GMEB2, GMFB, GMFG, GMIP, GMNC, GMNN, GMPPA, GMPPB, GMPR, GMPR2, GMPS, GNA11, GNA12,
GNA13, GNA14, GNA15, GNA15-DT, GNAI1, GNAI2, GNAI3, GNAL, GNAO1, GNAO1-DT, GNAQ, GNAS, GNAS-AS1, GNAT1, GNAT2, GNAZ, GNB1, GNB1-DT, GNB1L, GNB2, GNB3, GNB4, GNB5, GNE, GNG10,
GNG2, GNG5, GNG5B, GNG7, GNGT2, GNL1, GNL2, GNL3, GNL3L, GNLY, GNMT, GNPAT, GNPDA1, GNPDA2, GNPNAT1, GNPTAB, GNPTG, GNRHR2, GNS, GOLGA1, GOLGA2, GOLGA2P9, GOLGA3, GOLGA4, GOLGA5,
GOLGA7, GOLGA7B, GOLGA7B-DT, GOLGB1, GOLIM4, GOLM1, GOLM2, GOLPH3L, GOLT1A, GOLT1B, GON4L, GON7, GOPC, GORAB, GORAB-AS1, GORASP1, GORASP2, GOSR1, GOSR2, GOT1, GOT1-DT, GOT2, GP1BA, GP1BB, GPA33,
GPAA1, GPALPP1, GPAM, GPANK1, GPAT3, GPAT4, GPATCH2, GPATCH2L, GPATCH4, GPATCH8, GPBP1, GPBP1L1, GPC1, GPC1-AS1, GPC2, GPC3, GPC5, GPCPD1, GPD1L, GPD2, GPER1, GPHN, GPHRA, GPHRB, GPI,
GPIHBP1, GPKOW, GPLD1, GPM6A, GPM6B, GPN1, GPN2, GPN3, GPNMB, GPR107, GPR108, GPR12, GPR132, GPR135, GPR137, GPR137B, GPR137C, GPR139, GPR141, GPR143, GPR146, GPR153, GPR155, GPR156, GPR157,
GPR158, GPR160, GPR161, GPR162, GPR17, GPR173, GPR176, GPR176-DT, GPR180, GPR183, GPR19, GPR26, GPR3, GPR32, GPR35, GPR37, GPR37L1, GPR39, GPR4, GPR50-AS1, GPR6, GPR63, GPR68, GPR75, GPR75-ASB3,
GPR78, GPR83, GPR84, GPR85, GPR89P, GPRASP1, GPRASP2, GPRASP3, GPRC5A, GPRC5B, GPRC5C, GPRIN1, GPRIN3, GPS1, GPS2, GPS2P2, GPSM1, GPSM2, GPSM3, GPT, GPT2, GPX1, GPX3, GPX4, GPX7,
GRAMD1A, GRAMD1B, GRAMD1C, GRAMD2A, GRAMD2B, GRAMD4, GRASLND, GRB10, GRB14, GRB2, GREB1, GREB1L, GREB1L-DT, GREM1, GREM1-AS1, GREM2, GRHL1, GRHL3, GRHPR, GRIA2, GRIA4, GRID2, GRID2IP, GRIFIN, GRIK1-AS3,
GRIK4, GRIK5, GRIN1, GRIN2A, GRIN2B, GRIN2C, GRIN2D, GRIN3B, GRINA, GRIP2, GRIPAP1, GRK1, GRK2, GRK3, GRK3-AS1, GRK4, GRK5, GRK6, GRM1, GRM2, GRM3, GRM4, GRM5, GRM5P1, GRM6,
GRM7, GRM8, GRN, GRP, GRPEL1, GRPEL2, GRSF1, GRTP1, GRTP1-AS1, GRWD1, GS1-24F4.2, GSAP, GSC2, GSDMA, GSDMD, GSDME, GSE1, GSEC, GSG1, GSG1L, GSK3A, GSK3B, GSK3B-DT, GSKIP, GSN,
GSN-AS1, GSPT1, GSR, GSTA4, GSTCD, GSTM1, GSTM2, GSTM3, GSTM4, GSTM5, GSTO1, GSTO2, GSTP1, GSTT4, GSTZ1, GSX2, GTF2A1, GTF2A1-AS1, GTF2A2, GTF2B, GTF2E1, GTF2E2, GTF2F1, GTF2F2, GTF2H1,
GTF2H3, GTF2H4, GTF2H5, GTF2I, GTF2IP12, GTF2IRD1, GTF2IRD1P1, GTF2IRD2, GTF3A, GTF3C1, GTF3C2, GTF3C2-AS2, GTF3C4, GTF3C5, GTF3C6, GTPBP1, GTPBP2, GTPBP3, GTPBP4, GTPBP6, GTPBP8, GTSE1, GTSE1-DT, GTSF1, GUCA2B,
GUCD1, GUCY1A1, GUCY1A2, GUCY1B1, GUCY2D, GUF1, GUK1, GUSB, GUSBP1, GUSBP11, GUSBP12, GUSBP2, GUSBP5, GVQW3, GXYLT1, GXYLT1P5, GXYLT1P6, GXYLT1P7, GXYLT2, GYG1, GYPC, GYS1, GZF1, GZMM, H1-0,
H1-1, H1-10, H1-2, H1-4, H1-8, H1-9P, H2AC10P, H2AC12, H2AC13, H2AC14, H2AC15, H2AC17, H2AC20, H2AC21, H2AC4, H2AC6, H2AC7, H2AC8, H2AJ, H2AX, H2AZ1, H2AZ2, H2AZ2-DT, H2BC10, H2BC12,
H2BC13, H2BC14, H2BC15, H2BC17, H2BC18, H2BC21, H2BC26, H2BC27P, H2BC3, H2BC4, H2BC5, H2BC6, H2BC7, H2BC8, H3-3A, H3-3B, H3-4, H3C1, H3C10, H3C11, H3C12, H3C4, H3C6, H3C8, H3C9P,
H3P36, H3P43, H3Y1, H4C1, H4C11, H4C12, H4C13, H4C16, H4C2, H4C3, H4C5, H4C7, H4C8, H6PD, HAAO, HABP4, HACD1, HACD2, HACD3, HACE1, HACL1, HACL2, HADH, HADHA, HADHB,
HAGH, HAGHL, HAGLR, HAL, HAMP, HAND1, HAND2, HAND2-AS1, HAP1, HAPLN1, HAPLN4, HAPSTR1, HAPSTR2, HAR1B, HARBI1, HARS1, HARS2, HAS1, HAS2-AS1, HAS3, HASPIN, HAT1, HAUS2, HAUS3, HAUS4,
HAUS5, HAUS5-DT, HAUS6, HAUS7, HAUS8, HAVCR2, HAX1, HBA1, HBEGF, HBM, HBP1, HBQ1, HBS1L, HCAR2, HCAR3, HCCS, HCCS-DT, HCFC1, HCFC1R1, HCFC2, HCG15, HCG18, HCG20, HCG25, HCG27,
HCG4P8, HCG9, HCK, HCLS1, HCN1, HCN2, HCN3, HCP5, HCRTR1, HDAC1, HDAC10, HDAC11, HDAC11-AS1, HDAC2, HDAC3, HDAC4, HDAC4-AS1, HDAC5, HDAC6, HDAC7, HDAC8, HDAC9, HDDC3, HDGF, HDGFL1,
HDGFL2, HDHD2, HDHD3, HDHD5, HDHD5-AS1, HDIP1, HDLBP, HDX, HEATR3, HEATR4, HEATR5A, HEATR5A-DT, HEATR6, HEBP1, HEBP2, HECA, HECTD1, HECTD2, HECTD3, HECTD4, HECW1, HECW2, HECW2-AS1, HEG1, HEIH,
HELB, HELLS, HELQ, HELT, HELZ, HELZ2, HEMK1, HENMT1, HERC1, HERC2P2, HERC3, HERC4, HERC5, HERC6, HERPUD1, HERPUD2, HERPUD2-AS1, HES1, HES2, HES3, HES4, HES5, HES6, HEXA, HEXA-AS1,
HEXB, HEXD, HEXIM1, HEXIM2, HEY1, HEY2, HEY2-AS1, HFE, HFM1, HGD, HGFAC, HGH1, HGS, HGSNAT, HHAT, HHATL, HHATL-AS1, HHEX, HHIP, HHIP-AS1, HIBADH, HIBCH, HIC1, HIC2, HIF1A,
HIF1A-AS3, HIF1AN, HIF3A, HIGD1A, HIGD2B, HIKESHI, HILPDA, HILPDA-AS1, HINFP, HINT1, HINT2, HINT3, HIP1, HIP1R, HIPK1, HIPK1-AS1, HIPK2, HIPK3, HIRA, HIRIP3, HISLA, HIST1H3B, HIST1H3C, HIVEP1, HIVEP2,
HIVEP3, HJURP, HJV, HK1, HK2, HK2-DT, HK3, HLA-A, HLA-B, HLA-C, HLA-DMA, HLA-DMB, HLA-DPA1, HLA-DPB1, HLA-DQA1, HLA-DQB1, HLA-DRA, HLA-E, HLA-F, HLA-F-AS1, HLA-J, HLA-K, HLCS, HLCS-AS1, HLF,
HLX, HLX-AS1, HM13, HM13-AS1, HMBOX1, HMBS, HMCES, HMCN1, HMCN2, HMG20A, HMG20B, HMGA1, HMGA2, HMGB1, HMGB2, HMGB3, HMGB3P22, HMGCL, HMGCLL1, HMGCR, HMGCS1, HMGN1, HMGN1P32, HMGN2, HMGN2P22,
HMGN3-AS1, HMGN4, HMGN5, HMGXB3, HMGXB4, HMMR, HMOX1, HMOX2, HMSD, HMX1, HMX3, HNF1A, HNF4A, HNF4G, HNMT, HNRNPA0, HNRNPA1, HNRNPA2B1, HNRNPA3, HNRNPAB, HNRNPC, HNRNPD, HNRNPDL, HNRNPF, HNRNPH1,
HNRNPH2, HNRNPH3, HNRNPK, HNRNPL, HNRNPLL, HNRNPM, HNRNPR, HNRNPU, HNRNPUL1, HNRNPUL2, HNRNPUL2-BSCL2, HOGA1, HOMER1, HOMER2, HOMER3, HOMEZ, HOOK1, HOOK2, HOOK3, HORMAD1, HORMAD2, HORMAD2-AS1, HOTAIR, HOTAIRM1, HOXA-AS3,
HOXA1, HOXA10, HOXA11, HOXA11-AS, HOXA13, HOXA3, HOXA4, HOXA5, HOXA6, HOXA7, HOXA9, HOXB-AS1, HOXB-AS3, HOXB2, HOXB5, HOXB6, HOXB7, HOXB8, HOXC-AS1, HOXC-AS2, HOXC10, HOXC13-AS, HOXC6, HOXC8, HOXC9,
HOXD1, HOXD10, HOXD11, HOXD13, HOXD3, HOXD8, HOXD9, HP1BP3, HPCA, HPCAL1, HPCAL4, HPF1, HPGD, HPN, HPRT1, HPS1, HPS3, HPS4, HPS5, HPS6, HPSE, HPX, HR, HRAS, HRH1,
HRK, HROB, HS1BP3, HS2ST1, HS3ST1, HS3ST2, HS3ST3A1, HS3ST3B1, HS3ST4, HS3ST6, HS6ST1, HS6ST2, hsa-mir-423, HSBP1, HSBP1L1, HSCB, HSD11B1-AS1, HSD11B1L, HSD11B2, HSD17B1, HSD17B1-AS1, HSD17B10, HSD17B11, HSD17B12, HSD17B14,
HSD17B4, HSD17B6, HSD17B7, HSD17B7P2, HSD17B8, HSD52, HSDL1, HSDL2, HSF1, HSF2, HSF2BP, HSF4, HSF5, HSH2D, HSP90AA1, HSP90AB1, HSP90B1, HSPA12A, HSPA12A-AS1, HSPA12B, HSPA13, HSPA14, HSPA1A, HSPA1B, HSPA1L,
HSPA2, HSPA2-AS1, HSPA4, HSPA4L, HSPA5, HSPA5-DT, HSPA5P1, HSPA6, HSPA7, HSPA8, HSPA9, HSPB1, HSPB2-C11orf52, HSPB6, HSPB7, HSPB9, HSPBAP1, HSPBP1, HSPD1, HSPE1, HSPE1-MOB4, HSPE1P22, HSPG2, HSPH1, HTATIP2,
HTATSF1, HTD2, HTR1B, HTR4, HTR5A, HTR5BP, HTR7, HTR7P1, HTRA2, HTRA3, HTRA4, HTT, HTT-AS, HUS1, HUS1B, HUWE1, HVCN1, HYAL1, HYAL2, HYAL3, HYCC1, HYCC2, HYDIN, HYI, HYI-AS1,
HYKK, HYLS1, HYMAI, HYOU1, HYPK, IAH1, IARS1, IARS2, IBA57, IBA57-DT, IBTK, ICA1, ICA1L, ICAM1, ICAM2, ICAM3, ICAM4, ICAM4-AS1, ICAM5, ICE1, ICE2, ICMT, ICMT-DT, ID1, ID2,
ID2-AS1, ID3, ID4, IDE, IDH1, IDH1-AS1, IDH2, IDH3A, IDH3B, IDH3G, IDI1, IDO1, IDS, IDUA, IER2, IER3IP1, IER5, IER5L, IFFO1, IFFO2, IFI16, IFI27L1, IFI27L2, IFI30, IFI44L,
IFI6, IFIH1, IFIT1, IFIT3, IFIT5, IFITM10, IFITM2, IFITM3, IFITM5, IFNAR2, IFNGR1, IFNGR2, IFNL4P1, IFNLR1, IFRD1, IFRD2, IFT122, IFT140, IFT172, IFT20, IFT22, IFT25, IFT27, IFT38, IFT46,
IFT52, IFT56, IFT57, IFT70A, IFT70B, IFT74, IFT74-AS1, IFT80, IFT81, IFT88, IGDCC4, IGF1R, IGF2, IGF2BP1, IGF2BP2, IGF2BP3, IGF2R, IGFALS, IGFBP1, IGFBP2, IGFBP5, IGFBP6, IGFBP7, IGFBP7-AS1, IGFBPL1,
IGFLR1, IGHD1-20, IGHJ2P, IGHJ3, IGHJ4, IGHJ5, IGHMBP2, IGHV2OR16-5, IGHVII-26-2, IGHVII-60-1, IGLJ5, IGLL1, IGLON5, IGLV1-47, IGLV3-22, IGLV3-32, IGSF11, IGSF23, IGSF3, IGSF8, IGSF9, IHH, IHO1, IK, IKBIP,
IKBKB, IKBKB-DT, IKBKE, IKBKG, IKZF1, IKZF2, IKZF3, IKZF4, IKZF5, IL10, IL10RA, IL10RB, IL11, IL11RA, IL12A, IL12A-AS1, IL12B, IL12RB1, IL12RB2, IL13, IL13RA1, IL15, IL15RA, IL16, IL17B,
IL17D, IL17RA, IL17RB, IL17RC, IL17RD, IL17REL, IL18R1, IL19, IL1B, IL1R1, IL1R2, IL1RAP, IL1RN, IL20RA, IL21R, IL23A, IL27, IL27RA, IL2RG, IL32, IL34, IL3RA, IL4I1, IL4R, IL5,
IL5RA, IL6, IL6R, IL6R-AS1, IL6ST, IL6ST-DT, IL9RP2, ILDR1, ILDR2, ILF2, ILF3, ILF3-DT, ILK, ILKAP, ILRUN, ILRUN-AS1, IMMP1L, IMMP2L, IMMT, IMP3, IMP4, IMPA1, IMPA2, IMPACT, IMPDH1,
IMPDH1P10, IMPDH2, INAFM1, INAVA, INCA1, INCENP, INF2, ING1, ING2, ING2-DT, ING3, ING4, ING5, INGX, INHA, INHBA, INHBB, INHBE, INIP, INKA1, INKA2, INKA2-AS1, INMT, INMT-MINDY4, INO80,
INO80B, INO80B-WBP1, INO80C, INO80E, INPP1, INPP4A, INPP4B, INPP5A, INPP5B, INPP5D, INPP5E, INPP5F, INPP5J, INPP5K, INPPL1, INS-IGF2, INSC, INSIG1, INSIG1-DT, INSIG2, INSL3, INSL6, INSM2, INSR, INSRR,
INSYN2A, INTS1, INTS10, INTS11, INTS12, INTS13, INTS14, INTS15, INTS2, INTS3, INTS4, INTS4P1, INTS5, INTS6, INTS6-AS1, INTS6L, INTS6L-AS1, INTS6P1, INTS7, INTS8, INTS9, INTU, INVS, IP6K1, IP6K2,
IPCEF1, IPMK, IPO11, IPO13, IPO4, IPO5, IPO8, IPO9, IPO9-AS1, IPPK, IQANK1, IQCB1, IQCC, IQCE, IQCH, IQCH-AS1, IQCK, IQCN, IQGAP1, IQGAP2, IQGAP2-AS1, IQGAP3, IQSEC1, IQSEC3, IQSEC3P2,
IQSEC3P3, IQUB, IRAG1-AS1, IRAG2, IRAK1, IRAK2, IRAK3, IRAK4, IREB2, IRF1, IRF2, IRF2-DT, IRF2BP1, IRF2BP2, IRF2BPL, IRF3, IRF4, IRF5, IRF6, IRF7, IRF8, IRF9, IRGM, IRGQ, IRS1,
IRS2, IRS4, IRX2, IRX3, IRX4, IRX4-DT, IRX5, IRX6, ISCA1, ISCA2, ISCU, ISG15, ISG20, ISG20L2, ISL1, ISL2, ISLR2, ISOC1, ISOC2, IST1, ISY1, ISY1-RAB43, ISYNA1, ITFG1, ITFG2,
ITFG2-AS1, ITGA11, ITGA2, ITGA2B, ITGA3, ITGA4, ITGA5, ITGA6, ITGA7, ITGA9, ITGA9-AS1, ITGAE, ITGAL, ITGAM, ITGAV, ITGAX, ITGB1, ITGB1-DT, ITGB1BP1, ITGB2, ITGB2-AS1, ITGB3, ITGB3BP, ITGB4, ITGB5,
ITGB7, ITGB8, ITGB8-AS1, ITGBL1, ITIH1, ITIH5, ITK, ITLN1, ITLN2, ITM2B, ITM2C, ITPKA, ITPKB-IT1, ITPKC, ITPR1, ITPR2, ITPR3, ITPRID1, ITPRID2, ITPRIP, ITPRIPL1, ITPRIPL2, ITSN1, ITSN2, IVD,
IVNS1ABP, IWS1, IZUMO1, IZUMO2, IZUMO4, JADE1, JADE2, JADE3, JAG1, JAG2, JAK1, JAK2, JAK3, JAKMIP1, JAKMIP1-DT, JAKMIP2, JAKMIP3, JAM3, JAML, JARID2, JARID2-AS1, JAZF1, JCAD, JDP2, JKAMP,
JMJD1C, JMJD1C-AS1, JMJD4, JMJD6, JMJD7, JMJD7-PLA2G4B, JMJD8, JMY, JOSD1, JOSD2, JPH1, JPH3, JPH4, JPT1, JPT2, JPX, JRK, JRKL, JSRP1, JTB, JTB-DT, JUN, JUNB, JUND, JUP,
KALRN, KANK1, KANK1-AS1, KANK2, KANK3, KANK4, KANSL1, KANSL1-AS1, KANSL1L, KANSL2, KANSL3, KANTR, KARS1, KARS1P2, KASH5, KAT14, KAT2A, KAT2B, KAT5, KAT6A, KAT6B, KAT7, KAT8, KATNA1, KATNAL1,
KATNAL2, KATNB1, KATNBL1, KATNIP, KAZALD1, KAZALD1-DT, KAZN, KBTBD11-OT1, KBTBD12, KBTBD13, KBTBD2, KBTBD3, KBTBD4, KBTBD6, KBTBD6-DT, KBTBD7, KBTBD8, KCMF1, KCNA1, KCNA2, KCNA3, KCNA4, KCNA5, KCNA6-AS1, KCNAB1,
KCNAB2, KCNAB3, KCNB1, KCNB2, KCNC1, KCNC2, KCNC3, KCNC4, KCNC4-DT, KCND2, KCND3, KCNE1, KCNE3, KCNG1, KCNG2, KCNH1, KCNH2, KCNH3, KCNH4, KCNH5, KCNH6, KCNH8, KCNIP1, KCNIP2, KCNIP2-AS1,
KCNIP3, KCNIP4, KCNJ10, KCNJ11, KCNJ2, KCNJ2-AS1, KCNJ3, KCNJ5, KCNJ5-AS1, KCNJ6, KCNJ8, KCNK1, KCNK10, KCNK12, KCNK16, KCNK2, KCNK3, KCNK4, KCNK4-CATSPERZ, KCNK5, KCNK6, KCNK7, KCNMB4, KCNN1, KCNN2,
KCNN3, KCNN4, KCNQ1, KCNQ1-AS1, KCNQ1DN, KCNQ1OT1, KCNQ2, KCNQ3, KCNQ4, KCNQ5, KCNS1, KCNS2, KCNS3, KCNT1, KCNT2, KCNV1, KCP, KCTD1, KCTD10, KCTD11, KCTD12, KCTD13, KCTD14, KCTD15, KCTD16,
KCTD17, KCTD18, KCTD19, KCTD2, KCTD20, KCTD21, KCTD21-AS1, KCTD5, KCTD6, KCTD7, KCTD8, KCTD9, KDELR2, KDELR3, KDF1, KDM1A, KDM1B, KDM2A, KDM2B, KDM3A, KDM3B, KDM4A, KDM4B, KDM4C, KDM4D,
KDM5A, KDM5B, KDM5C, KDM5D, KDM6A, KDM6B, KDM7A, KDM7A-DT, KDM8, KDR, KDSR, KDSR-DT, KEAP1, KF456478.1, KGD4, KHDC1, KHDC1-AS1, KHDC3L, KHDC4, KHDRBS1, KHDRBS2, KHDRBS3, KHK, KHNYN, KHSRP,
KIAA0040, KIAA0232, KIAA0319, KIAA0319L, KIAA0513, KIAA0586, KIAA0753, KIAA0825, KIAA0930, KIAA1143, KIAA1191, KIAA1191P2, KIAA1210, KIAA1217, KIAA1328, KIAA1549, KIAA1586, KIAA1614, KIAA1671, KIAA1755, KIAA1958, KIAA2013, KIAA2013P1, KICS2, KIDINS220,
KIF11, KIF12, KIF13A, KIF13B, KIF14, KIF15, KIF16B, KIF17, KIF18A, KIF18B, KIF19, KIF1A, KIF1B, KIF1C, KIF20A, KIF20B, KIF21A, KIF21B, KIF22, KIF23, KIF23-AS1, KIF26B, KIF27, KIF2A, KIF2C,
KIF3A, KIF3B, KIF3C, KIF4A, KIF4B, KIF5A, KIF5B, KIF5C, KIF6, KIF7, KIF9, KIFAP3, KIFBP, KIFC1, KIFC2, KIFC3, KIN, KIR3DL3, KIRREL1, KIRREL2, KIRREL3, KIRREL3-AS3, KIZ, KLC1, KLC2,
KLC3, KLC4, KLF10, KLF11, KLF13, KLF14, KLF15, KLF16, KLF17, KLF2, KLF2-DT, KLF3, KLF4, KLF5, KLF6, KLF7, KLHDC1, KLHDC10, KLHDC2, KLHDC3, KLHDC4, KLHDC8B, KLHDC9, KLHL11, KLHL12,
KLHL13, KLHL14, KLHL17, KLHL18, KLHL2, KLHL20, KLHL21, KLHL22, KLHL24, KLHL25, KLHL26, KLHL27, KLHL28, KLHL32, KLHL34, KLHL35, KLHL36, KLHL42, KLHL5, KLHL6, KLHL6-AS1, KLHL7, KLHL8, KLHL9, KLK1,
KLK10, KLK11, KLK13, KLK8, KLKP1, KLLN, KLRD1, KLRG1, KLRG2, KLRK1, KMO, KMT2A, KMT2B, KMT2C, KMT2D, KMT2E, KMT5A, KMT5AP2, KMT5AP3, KMT5B, KMT5C, KNDC1, KNL1, KNOP1, KNSTRN,
KNTC1, KPNA1, KPNA2, KPNA4, KPNA5, KPNA6, KPNB1, KPNB1-DT, KPTN, KRABD1, KRABD2, KRABD3, KRABD4, KRABD5, KRAS, KREMEN1, KREMEN2, KRI1, KRIT1, KRR1, KRT10, KRT10-AS1, KRT17, KRT18, KRT18P11,
KRT18P14, KRT18P17, KRT18P24, KRT18P25, KRT18P27, KRT18P29, KRT18P34, KRT18P36, KRT18P38, KRT18P4, KRT18P55, KRT18P56, KRT18P58, KRT18P62, KRT18P65, KRT23, KRT33A, KRT36, KRT7, KRT72, KRT73-AS1, KRT8, KRT81, KRT86, KRT87P,
KRT8P11, KRT8P12, KRT8P36, KRTAP10-1, KRTAP12-3, KRTAP4-2, KRTAP5-10, KRTAP5-11, KRTAP5-7, KRTAP5-AS1, KRTCAP2, KRTCAP3, KSR1, KSR2, KTN1, KTN1-AS1, KXD1, KY, KYAT1, KYAT3, L1CAM, L2HGDH, L34079.3, L3HYPDH, L3MBTL1,
L3MBTL2, L3MBTL3, L3MBTL4, L3MBTL4-AS1, LACC1, LACTB, LACTB2, LACTB2-AS1, LAD1, LAG3, LAGE3, LAIR1, LAMA1, LAMA2, LAMA3, LAMA5, LAMA5-AS1, LAMB1, LAMB2, LAMC1, LAMC2, LAMP1, LAMP2, LAMP3, LAMP5-AS1,
LAMTOR1, LAMTOR2, LAMTOR3, LAMTOR4, LAMTOR5, LAMTOR5-AS1, LANCL1, LANCL2, LANCL3, LAP3, LAPTM4A, LAPTM4B, LARGE1, LARGE1-AS1, LARGE2, LARP1, LARP1B, LARP1BP1, LARP1BP2, LARP4, LARP4B, LARP4B-DT, LARP7, LARS1, LARS2,
LAS1L, LASP1, LAT, LAT2, LATS1, LATS2, LAX1, LAYN, LBH, LBHD1, LBR, LBX1, LBX1-AS1, LBX2, LCA5L, LCAT, LCDR, LCE3A, LCK, LCLAT1, LCMT1, LCMT1-AS1, LCMT2, LCN12, LCN15,
LCN6, LCN8, LCNL1, LCOR, LCORL, LCP1, LCP2, LDAF1, LDAH, LDB1, LDB3, LDHA, LDHAL6A, LDHAL6B, LDHB, LDHC, LDHD, LDLR, LDLRAD3, LDLRAD4, LDLRAP1, LDOC1, LEF1, LEF1-AS1, LEFTY1,
LEFTY2, LEKR1, LEMD1, LEMD1-DT, LEMD2, LEMD3, LENG1, LENG8, LENG8-AS1, LENG9, LEO1, LEP, LEPR, LEPROT, LEPROTL1, LETM1, LETM2, LETMD1, LETR1, LFNG, LGALS1, LGALS12, LGALS3, LGALS3BP, LGALS4,
LGALS8, LGALS9, LGALS9C, LGALSL, LGI2, LGI3, LGI4, LGMN, LGR4, LGR5, LGR6, LHCGR, LHFPL1, LHFPL2, LHFPL3, LHFPL4, LHFPL5, LHFPL6, LHX1, LHX1-DT, LHX2, LHX3, LHX4, LHX5, LHX6,
LHX9, LIAS, LIAT1, LIF, LIFR, LIFR-AS1, LIG1, LIG3, LIG4, LILRA1, LILRA2, LILRA4, LILRA5, LILRA6, LILRB1, LILRB2, LILRB3, LILRB4, LIMA1, LIMD1, LIMD2, LIMK1, LIMK2, LIMS1, LIMS2,
LIN37, LIN52, LIN54, LIN7B, LIN7C, LIN9, LINC-PINT, LINC00051, LINC00165, LINC00173, LINC00200, LINC00229, LINC00237, LINC00240, LINC00254, LINC00278, LINC00301, LINC00304, LINC00324, LINC00327, LINC00334, LINC00336, LINC00339, LINC00351, LINC00354,
LINC00385, LINC00391, LINC00426, LINC00454, LINC00462, LINC00466, LINC00467, LINC00471, LINC00472, LINC00473, LINC00484, LINC00504, LINC00506, LINC00528, LINC00540, LINC00554, LINC00567, LINC00605, LINC00607, LINC00620, LINC00629, LINC00639, LINC00652, LINC00656, LINC00662,
LINC00664, LINC00667, LINC00668, LINC00680, LINC00689, LINC00847, LINC00863, LINC00869, LINC00877, LINC00879, LINC00881, LINC00885, LINC00886, LINC00896, LINC00910, LINC00921, LINC00926, LINC00933, LINC00937, LINC00942, LINC00943, LINC00954, LINC00957, LINC00964, LINC00968,
LINC01010, LINC01011, LINC01016, LINC01018, LINC01056, LINC01089, LINC01097, LINC01115, LINC01116, LINC01117, LINC01124, LINC01126, LINC01128, LINC01134, LINC01140, LINC01143, LINC01144, LINC01145, LINC01148, LINC01149, LINC01159, LINC01168, LINC01191, LINC01194, LINC01198,
LINC01201, LINC01204, LINC01210, LINC01229, LINC01231, LINC01233, LINC01252, LINC01254, LINC01258, LINC01260, LINC01262, LINC01266, LINC01270, LINC01271, LINC01273, LINC01275, LINC01283, LINC01285, LINC01300, LINC01315, LINC01336, LINC01342, LINC01347, LINC01353, LINC01354,
LINC01356, LINC01359, LINC01366, LINC01381, LINC01391, LINC01395, LINC01409, LINC01410, LINC01414, LINC01419, LINC01431, LINC01451, LINC01460, LINC01465, LINC01467, LINC01482, LINC01485, LINC01503, LINC01504, LINC01506, LINC01511, LINC01526, LINC01531, LINC01537, LINC01547,
LINC01551, LINC01553, LINC01554, LINC01558, LINC01562, LINC01565, LINC01569, LINC01572, LINC01582, LINC01585, LINC01586, LINC01606, LINC01607, LINC01619, LINC01623, LINC01629, LINC01639, LINC01647, LINC01664, LINC01667, LINC01679, LINC01686, LINC01692, LINC01694, LINC01703,
LINC01730, LINC01750, LINC01757, LINC01770, LINC01779, LINC01780, LINC01783, LINC01815, LINC01816, LINC01818, LINC01819, LINC01833, LINC01844, LINC01852, LINC01872, LINC01880, LINC01888, LINC01902, LINC01907, LINC01925, LINC01931, LINC01947, LINC01956, LINC01960, LINC01962,
LINC01970, LINC01972, LINC01978, LINC01979, LINC01993, LINC02009, LINC02011, LINC02014, LINC02015, LINC02018, LINC02028, LINC02029, LINC02043, LINC02055, LINC02067, LINC02068, LINC02069, LINC02074, LINC02076, LINC02078, LINC02090, LINC02120, LINC02125, LINC02130, LINC02139,
LINC02140, LINC02145, LINC02166, LINC02175, LINC02179, LINC02193, LINC02202, LINC02204, LINC02210, LINC02226, LINC02259, LINC02274, LINC02280, LINC02288, LINC02307, LINC02321, LINC02323, LINC02325, LINC02328, LINC02352, LINC02356, LINC02361, LINC02366, LINC02367, LINC02377,
LINC02404, LINC02418, LINC02432, LINC02453, LINC02482, LINC02504, LINC02506, LINC02569, LINC02572, LINC02579, LINC02583, LINC02593, LINC02609, LINC02610, LINC02614, LINC02615, LINC02633, LINC02674, LINC02683, LINC02693, LINC02709, LINC02722, LINC02724, LINC02731, LINC02739,
LINC02746, LINC02757, LINC02762, LINC02774, LINC02777, LINC02798, LINC02846, LINC02851, LINC02863, LINC02870, LINC02872, LINC02875, LINC02882, LINC02891, LINC02897, LINC02899, LINC02901, LINC02936, LINC02965, LINC02980, LINC02981, LINC02985, LINC02987, LINC03008, LINC03009,
LINC03011, LINC03014, LINC03015, LINC03025, LINC03033, LINC03040, LINC03052, LINC03053, LINC03062, LINC03099, LINC03100, LINC03126, LINC03140, LINC03143, LINC03146, LINC03234, LINC03235, LINGO1, LINGO1-AS2, LINS1, LIPA, LIPE, LIPG, LIPH, LIPT1,
LIPT2, LIPT2-AS1, LITAF, LITATS1, LIX1L, LIX1L-AS1, LKAAEAR1, LLGL1, LLGL2, LMAN1, LMAN1L, LMAN2, LMAN2L, LMBR1, LMBR1L, LMBRD1, LMBRD2, LMCD1, LMF1, LMF2, LMLN, LMNA, LMNB1, LMNB1-DT, LMNB2,
LMNTD2, LMO1, LMO2, LMO4, LMO7, LMO7-AS1, LMTK1, LMTK2, LMTK3, LNC-LBCS, LNCATV, LNCMB1, LNCMB2, LNCOC1, LNCTAM34A, LNP1, LNPEP, LNPK, LNX1, LNX1-AS2, LNX2, LOC100128059, LOC100128093, LOC100128833, LOC100129215,
LOC100129422, LOC100129616, LOC100130357, LOC100130548, LOC100131041, LOC100131496, LOC100287243, LOC100287290, LOC100288073, LOC100288123, LOC100288172, LOC100288637, LOC100289206, LOC100289230, LOC100418723, LOC100419046, LOC100419293, LOC100419318, LOC100419928, LOC100419977, LOC100420424, LOC100420658, LOC100420944, LOC100421658, LOC100422398,
LOC100422399, LOC100422497, LOC100505942, LOC100506235, LOC100506271, LOC100507053, LOC100507250, LOC100533852, LOC100652758, LOC100996437, LOC100996660, LOC100996696, LOC101926907, LOC101926948, LOC101927018, LOC101927344, LOC101927495, LOC101927572, LOC101927588, LOC101927605, LOC101927609, LOC101927687, LOC101927702, LOC101927993, LOC101928053,
LOC101928093, LOC101928188, LOC101928295, LOC101928335, LOC101928380, LOC101928389, LOC101928499, LOC101928525, LOC101928782, LOC101928796, LOC101928893, LOC101928965, LOC101929073, LOC101929270, LOC101929408, LOC101929536, LOC101929538, LOC101929566, LOC101929609, LOC101929998, LOC101930028, LOC102546299, LOC102723324, LOC102723566, LOC102723701,
LOC102723971, LOC102724087, LOC102724178, LOC102724594, LOC102724877, LOC105274304, LOC105369147, LOC105369167, LOC105369306, LOC105369329, LOC105369728, LOC105369885, LOC105370103, LOC105370455, LOC105370489, LOC105370532, LOC105370645, LOC105370670, LOC105370777, LOC105370792, LOC105370802, LOC105370921, LOC105370941, LOC105370947, LOC105370969,
LOC105371062, LOC105371083, LOC105371200, LOC105371240, LOC105371279, LOC105371430, LOC105371559, LOC105371574, LOC105371757, LOC105371824, LOC105372068, LOC105372165, LOC105372295, LOC105372424, LOC105372430, LOC105372435, LOC105372441, LOC105372480, LOC105372705, LOC105372710, LOC105372969, LOC105372988, LOC105373346, LOC105373496, LOC105373888,
LOC105373974, LOC105374171, LOC105374328, LOC105374629, LOC105374655, LOC105374796, LOC105374971, LOC105375303, LOC105375610, LOC105375743, LOC105375781, LOC105375924, LOC105376060, LOC105376292, LOC105376805, LOC105376944, LOC105377134, LOC105377155, LOC105377205, LOC105377603, LOC105377730, LOC105378482, LOC105378933, LOC105379311, LOC107984010,
LOC107984574, LOC107984827, LOC107984851, LOC107984948, LOC107985020, LOC107985101, LOC107985532, LOC107986277, LOC107986400, LOC107987282, LOC110467520, LOC110467523, LOC112268270, LOC117779438, LOC122455340, LOC122526780, LOC124900193, LOC124900217, LOC124900256, LOC124900268, LOC124900275, LOC124900339, LOC124900370, LOC124900372, LOC124900430,
LOC124900457, LOC124900536, LOC124900558, LOC124900637, LOC124900916, LOC124901355, LOC124901405, LOC124901449, LOC124902280, LOC124902453, LOC124902542, LOC124902629, LOC124902709, LOC124902727, LOC124902769, LOC124902847, LOC124903031, LOC124903037, LOC124903398, LOC124903567, LOC124903574, LOC124903629, LOC124903667, LOC124903670, LOC124903750,
LOC124903852, LOC124903889, LOC124903931, LOC124904039, LOC124904048, LOC124904154, LOC124904411, LOC124904522, LOC124904535, LOC124904544, LOC124904546, LOC124904613, LOC124904631, LOC124904634, LOC124904640, LOC124904642, LOC124904695, LOC124904701, LOC124904795, LOC124904806, LOC124904890, LOC124904917, LOC124905068, LOC124905069, LOC124905119,
LOC124905176, LOC124905258, LOC124906209, LOC124906712, LOC124906892, LOC124907725, LOC124907880, LOC124907890, LOC124908064, LOC124909376, LOC124909446, LOC127814295, LOC283683, LOC284798, LOC286177, LOC347097, LOC388248, LOC388282, LOC389199, LOC390251, LOC392145, LOC392787, LOC400026, LOC400347, LOC400622,
LOC441711, LOC442427, LOC442497, LOC613206, LOC642361, LOC643381, LOC646548, LOC729654, LOC729732, LOC730098, LOC780529, LOH12CR2, LONP1, LONP2, LONRF1, LONRF2P1, LONRF3, LOX, LOXL1, LOXL1-AS1, LOXL2-AS1, LOXL3, LOXL4, LPAR1, LPAR2,
LPAR3, LPAR5, LPAR6, LPCAT1, LPCAT3, LPCAT4, LPGAT1, LPGAT1-AS1, LPIN1, LPIN2, LPIN3, LPP, LPP-AS2, LPXN, LRAT, LRATD1, LRATD2, LRBA, LRCH3, LRCH4, LRCOL1, LRFN1, LRFN2, LRFN3, LRFN4,
LRFN5, LRG1, LRIF1, LRIG1, LRIG2, LRIG2-DT, LRIG3, LRIG3-DT, LRP1, LRP10, LRP11, LRP11-AS1, LRP12, LRP2, LRP2BP, LRP3, LRP4, LRP4-AS1, LRP5, LRP5L, LRP6, LRP8, LRPAP1, LRPPRC, LRR1,
LRRC1, LRRC10B, LRRC14, LRRC17, LRRC2, LRRC20, LRRC23, LRRC24, LRRC25, LRRC27, LRRC28, LRRC3, LRRC3-DT, LRRC32, LRRC36, LRRC37A11P, LRRC37A17P, LRRC37A3, LRRC37A5P, LRRC37A6P, LRRC37A7P, LRRC37B, LRRC3B, LRRC4, LRRC40,
LRRC41, LRRC42, LRRC45, LRRC46, LRRC47, LRRC49, LRRC4B, LRRC51, LRRC52-AS1, LRRC56, LRRC57, LRRC58, LRRC59, LRRC63, LRRC7, LRRC71, LRRC72, LRRC73, LRRC74A, LRRC74B, LRRC75A, LRRC75B, LRRC77P, LRRC78P, LRRC8A,
LRRC8B, LRRC8C-DT, LRRC8D, LRRC8E, LRRC9, LRRCC1, LRRD1, LRRFIP1, LRRFIP2, LRRIQ3, LRRK1, LRRK2, LRRN1, LRRN2, LRRTM1, LRSAM1, LRWD1, LSG1, LSM1, LSM10, LSM11, LSM12, LSM14B, LSM2, LSM3
